# 2-Mercaptobenzothiazole CTD 00000240

Organism: Homo sapiens
Source: Enrichr library DSigDB
Set type: genes related to a drug: targets, kinase assay hits, perturbation signatures and literature links
Resource: http://tanlab.ucdenver.edu/DSigDB/DSigDBv1.0/

Genes (47):
- CCR5 (C-C motif chemokine receptor 5)
- TNF (tumor necrosis factor)
- CCL4 (C-C motif chemokine ligand 4)
- NFE2L2 (NFE2 like bZIP transcription factor 2)
- CCR2 (C-C motif chemokine receptor 2)
- AKR1C2 (aldo-keto reductase family 1 member C2)
- CD86 (CD86 molecule)
- HMOX1 (heme oxygenase 1)
- MMP9 (matrix metallopeptidase 9)
- HPGD (15-hydroxyprostaglandin dehydrogenase)
- DNAJB4 (DnaJ heat shock protein family (Hsp40) member B4)
- NOTCH3 (notch receptor 3)
- MYC (MYC proto-oncogene, bHLH transcription factor)
- ALDH1A1 (aldehyde dehydrogenase 1 family member A1)
- NFKB1 (nuclear factor kappa B subunit 1)
- TRIM16L (tripartite motif containing 16 like (pseudogene))
- VDR (vitamin D receptor)
- GCLC (glutamate-cysteine ligase catalytic subunit)
- ATF3 (activating transcription factor 3)
- CYP1A1 (cytochrome P450 family 1 subfamily A member 1)
- KDM4E (lysine demethylase 4E)
- HSPA6 (heat shock protein family A (Hsp70) member 6)
- TXNRD1 (thioredoxin reductase 1)
- SYNE2 (spectrin repeat containing nuclear envelope protein 2)
- IL7R (interleukin 7 receptor)
- CREB1 (cAMP responsive element binding protein 1)
- TNNT2 (troponin T2, cardiac type)
- SLC7A11 (solute carrier family 7 member 11)
- RGS1 (regulator of G protein signaling 1)
- CXCL1 (C-X-C motif chemokine ligand 1)
- AMPD3 (adenosine monophosphate deaminase 3)
- SQSTM1 (sequestosome 1)
- EHMT2 (euchromatic histone lysine methyltransferase 2)
- IDO1 (indoleamine 2,3-dioxygenase 1)
- AHR (aryl hydrocarbon receptor)
- CXCL8 (C-X-C motif chemokine ligand 8)
- HSPB1 (heat shock protein family B (small) member 1)
- PPARG (peroxisome proliferator activated receptor gamma)
- FTL (ferritin light chain)
- KAT2A (lysine acetyltransferase 2A)
- ENPP2 (ectonucleotide pyrophosphatase/phosphodiesterase 2)
- PMAIP1 (phorbol-12-myristate-13-acetate-induced protein 1)
- GCLM (glutamate-cysteine ligase modifier subunit)
- FTH1 (ferritin heavy chain 1)
- SEL1L3 (SEL1L family member 3)
- CCL2 (C-C motif chemokine ligand 2)
- NQO1 (NAD(P)H quinone dehydrogenase 1)
